# hsa-miR-1910-5p

Organism: Homo sapiens
Source: DIANA-TarBase v9

Targets supported by HITS-CLIP (18):
- ANKHD1 (ankyrin repeat and KH domain containing 1)
- ANKHD1-EIF4EBP3 (ANKHD1-EIF4EBP3 readthrough)
- BBS5 (Bardet-Biedl syndrome 5)
- CD164 (CD164 molecule)
- DDX18 (DEAD-box helicase 18)
- DLGAP5 (DLG associated protein 5)
- KLHL29 (kelch like family member 29)
- LMTK2 (lemur tail kinase 2)
- MAN1A2 (mannosidase alpha class 1A member 2)
- MAP1B (microtubule associated protein 1B)
- POU3F2 (POU class 3 homeobox 2)
- RASA3 (RAS p21 protein activator 3)
- RBM39 (RNA binding motif protein 39)
- RPN2 (ribophorin II)
- SP3 (Sp3 transcription factor)
- TIMELESS (timeless circadian regulator)
- UBE2M (ubiquitin conjugating enzyme E2 M)
- UNC5D (unc-5 netrin receptor D)

Targets supported by HITS-CLIP, PAR-CLIP (10):
- TFE3 (transcription factor binding to IGHM enhancer 3)
- XPOT (exportin for tRNA)
- RPL13 (ribosomal protein L13)
- SH3RF1 (SH3 domain containing ring finger 1)
- PUM2 (pumilio RNA binding family member 2)
- CAPN15 (calpain 15)
- BRK1 (BRICK1 subunit of SCAR/WAVE actin nucleating complex)
- RPF1 (ribosome production factor 1 homolog)
- DDX3X (DEAD-box helicase 3 X-linked)
- ARF1 (ARF GTPase 1)

Targets supported by PAR-CLIP (1265):
AAMP, AARS1, AATF, ABCD3, ABHD14A, ABHD17B, ACAP2, ACIN1, ACP2, ACTB, ACTG1, ACTMAP, ACTN1, ACTN4, ACTR8, ACVR2B, ADAR, ADCY3, ADCY7, ADGRG1, ADGRL1, ADISSP, ADK, ADNP, ADPRS,
ADRM1, AGAP1, AGAP3, AGFG1, AGO2, AGRN, AGTRAP, AHDC1, AHSA1, AKAP12, AKAP13, AKAP17A, AKAP8L, AKIRIN1, ALDH18A1, ALDH1A3, ALG2, ALKBH4, ALKBH5, AMBRA1, AMOTL2, ANAPC5, ANGPTL2, ANKIB1, ANKLE2,
ANKRD11, ANKRD50, ANKS1A, ANP32E, AP1G1, AP2A1, AP4E1, APP, AQP5, ARAF, ARAP3, AREL1, ARF6, ARFGAP2, ARHGAP17, ARHGAP18, ARHGAP23, ARHGAP29, ARHGDIA, ARHGEF1, ARHGEF11, ARHGEF19, ARHGEF4, ARID1A, ARID3A,
ARL5B, ARL8A, ARLN, ARPC5, ASAP1, ASB13, ATAD2B, ATF3, ATF6, ATF7, ATG12, ATG4C, ATMIN, ATP1A1, ATP1A3, ATP2A2, ATP5F1A, ATP5MC2, ATP5MC3, ATP5PB, ATP6V1E1, ATP9A, ATXN1, ATXN10, ATXN2L,
AUP1, B4GALNT4, B4GALT1, B4GALT5, BAG6, BAIAP2, BAIAP2L1, BAZ1B, BCAR3, BCL7C, BCL9L, BCORL1, BCR, BICRA, BLTP2, BMI1, BMP4, BMPR2, BNIP2, BRD1, BRD2, BRD4, BRD7, BRIX1, BRPF1,
BTBD1, BTBD7, BUB3, C11orf58, C1QBP, C2CD2L, C3orf52, C9orf78, CAD, CALM1, CALM2, CALM3, CALR, CALU, CAND1, CANX, CARMIL1, CBR1, CBX4, CBX6, CCDC12, CCDC137, CCDC150, CCDC6, CCNB1,
CCNF, CCNT2, CCT3, CCT6A, CCT7, CD2BP2, CD44, CD68, CDC16, CDC37, CDC42EP3, CDC42SE1, CDCA4, CDCP1, CDK1, CDK12, CDK5RAP1, CDK6, CDT1, CDYL, CEP170B, CEP250, CEP350, CEP55, CEP63,
CEPT1, CFAP97, CFL1, CGRRF1, CHAF1A, CHCHD10, CHD3, CHD4, CHD6, CHD8, CHORDC1, CHPF, CHST15, CHST3, CHTF8, CIC, CIZ1, CKAP4, CLCN7, CLIP1, CLN5, CLPB, CLTC, CLUH, CMTR1,
CNBP, CNIH1, CNOT1, CNOT12, CNOT7, CNOT8, CNST, COBL, COLGALT1, COPA, COPG1, COPRS, COX10, COX6A1, CPD, CPSF7, CRACD, CRAMP1, CREB1, CREBBP, CREBZF, CRIP1, CRNKL1, CRTAP, CRTC2,
CS, CSDE1, CSK, CSNK1G1, CSPP1, CSTB, CTDNEP1, CTDSPL2, CTNNA1, CTNNB1, CTSA, CTU2, CUX1, CWC27, CXXC1, CYB561, CYB561A3, CYCS, CYFIP1, CYLD, CYRIB, DAB2IP, DAG1, DAZAP1, DBN1,
DCAF1, DCAF7, DCBLD2, DCK, DDA1, DDX10, DDX17, DDX21, DDX23, DDX27, DDX41, DDX42, DDX5, DDX52, DEF6, DENND5A, DGKD, DHX38, DHX40, DHX8, DIAPH1, DIDO1, DLG5, DLGAP4, DMAP1,
DMTF1, DNAAF5, DNAJA1, DNAJB4, DNAJC11, DNAJC2, DNAJC21, DNAJC9, DNASE2, DNM2, DNMBP, DNMT1, DOCK10, DOCK6, DOT1L, DRAP1, DSP, DUS4L, DYM, DYNC1H1, DYNLL1, DYNLL2, DYNLT1, DYRK1A, E2F1,
E2F3, ECHDC1, EDC4, EEF1A1, EEF2, EFCAB14, EFNA3, EGFR, EHD4, EIF1B, EIF2B2, EIF2B4, EIF3B, EIF4A1, EIF4A2, EIF4E2, EIF4G1, EIF4G2, EIF5A, EIF6, ELF3, ELL, ELL2, ELOVL1, EMC6,
EMC8, EML3, ENAM, ENO1, ENSG00000254692, ENSG00000257390, EP300, EPB41L1, EPHA2, EPHB4, EPN2, ERC1, ERGIC2, ERH, ERP44, ESRP1, ETV4, ETV5, EVI5, EVI5L, EXOC7, EXOC8, EZR, FAM114A1, FAM120A,
FAM131A, FAM168B, FAM20C, FAM234A, FAM43A, FAM53B, FAM53C, FAM89B, FASN, FAT1, FBLN1, FBRS, FBRSL1, FBXL19, FBXO25, FBXO32, FBXO41, FBXO7, FERMT1, FGFR1OP2, FHDC1, FHOD1, FIP1L1, FKBP10, FKBP4,
FLNA, FLNC, FN1, FOXJ2, FOXJ3, FOXM1, FRAS1, FSCN1, FUT8, G3BP2, GAB2, GADD45A, GADD45GIP1, GALNS, GALNT10, GALNT2, GAPVD1, GARS1, GATA6, GATAD2A, GATAD2B, GBF1, GET3, GET4, GINS3,
GIPC1, GLE1, GLG1, GLIS3, GLO1, GNA11, GNA13, GNAI3, GNAS, GNB1, GOLGA4, GOLGA7, GON4L, GPAA1, GPD2, GPI, GPRC5A, GPX8, GRAMD1A, GRAMD4, GRB2, GRK2, GRM8, GRSF1, GTF2F1,
GTF3C5, H2AC15, H2AC17, H2BC5, H3-3B, H3C15, H4C5, HAPSTR1, HAT1, HDAC2, HDGFL2, HDLBP, HECTD1, HELZ, HELZ2, HIC2, HINT1, HIP1R, HIPK2, HK1, HLTF, HM13, HMGA1, HMGA2, HMGN3,
HNRNPA0, HNRNPA1, HNRNPA2B1, HNRNPF, HNRNPH1, HNRNPK, HNRNPM, HNRNPU, HNRNPUL1, HNRNPUL2, HSP90AA1, HSP90AB1, HSP90B1, HSPA1B, HSPA5, HSPA9, HTATSF1, HUWE1, IBA57, IER2, IER5L, IGBP1, ILF2, ILF3, ILK,
IMMT, IMP3, INO80D, INPPL1, INTS13, IPO5, IPO7, IQGAP1, IRF1, IRF2BP2, IRF2BPL, IRS1, IRX4, ITGA3, ITGA5, ITGB4, ITPA, ITPRID2, IWS1, JAK1, JMJD6, JUNB, KANSL2, KARS1, KAT2A,
KAT6A, KAT6B, KATNB1, KCNK5, KCTD1, KCTD15, KCTD20, KDM3A, KDM4A, KDM5A, KDM5B, KDM5C, KHDRBS1, KHSRP, KIAA0930, KIAA1217, KIAA1671, KIF1C, KIF22, KIF26A, KIFC1, KLF2, KLHL21, KMT2C, KMT2D,
KPNA1, KPNA4, KPNB1, KRI1, KRT18, KRT19, KRT8, LAMB3, LAMC1, LAMP1, LARP1, LBHD1, LCOR, LDHA, LDLR, LEMD3, LGALS1, LGALS8, LIMD1, LIMK1, LIN54, LINC03040, LLGL2, LMBR1, LMNA,
LMNB2, LMX1B, LNPEP, LOC112694756, LONP1, LRP1, LRP3, LRPPRC, LRRC59, LRRC8A, LRRC8B, LSG1, LTBP3, LUC7L2, LUZP1, LZTS2, MACF1, MACROH2A1, MAD2L1BP, MAEA, MAF1, MAGOH, MAN2A1, MANEA, MANF,
MAP2K7, MAP4K3, MAPK1, MAPK1IP1L, MAPK3, MARCHF5, MARF1, MARVELD2, MATN2, MATR3, MAVS, MBIP, MCC, MCL1, MCM3, MCM3AP, MCM4, MCM5, MCM7, MCRS1, MDN1, MEA1, MED10, MED12, MED13,
MED25, MED26, METRN, MFAP1, MFHAS1, MGAT4B, MICAL3, MICALL1, MID1, MIER2, MIMS1, MINDY2, MINK1, MKNK2, MLEC, MLF2, MLLT6, MOB3A, MOGS, MPHOSPH10, MPHOSPH8, MPP2, MPRIP, MPV17, MRPL4,
MRPL45, MRPL52, MRTFA, MRTFB, MSL2, MSN, MSRB3, MTNAP1, MTOR, MTPN, MTSS2, MVD, MXI1, MYC, MYH10, MYH14, MYH9, MYL12B, MYL9, MYO10, MYO18A, MYO1B, MYO5A, MYOF, NACC1,
NACC2, NAGK, NALF2, NAV1, NBEAL2, NBPF12, NBR1, NCAPH2, NCBP2, NCBP3, NCOA3, NCOA4, NCOA5, NCOR2, NDC1, NDRG1, NDST1, NDUFA1, NDUFS4, NELFB, NELFE, NEO1, NEU1, NF2, NFATC1,
NFATC3, NFE2L1, NFE2L2, NFIB, NFIC, NFKBIA, NFKBIB, NGFR, NHERF1, NHLRC2, NHSL3, NIBAN1, NIN, NKD1, NMT1, NOL6, NOP9, NOSIP, NOTCH1, NOTCH2, NOTUM, NR2F2, NR2F6, NRP1, NSD1,
NSD2, NSFL1C, NTSR1, NUCB1, NUDC, NUDCD1, NUDT21, NUDT22, NUMA1, NUP160, NUP205, NUP58, NUP98, NXF1, NXPE3, OAS3, ODC1, OGFR, OGFRL1, OS9, OSBP, OSGIN2, OTUD1, OTUD3, OTUD5,
OTUD6B, OTUD7B, OTULIN, OXA1L, P4HA2, P4HB, PA2G4, PABPN1, PACSIN2, PAN3, PARP1, PATL1, PCBP1, PCBP4, PCNX4, PCSK5, PCTP, PDCD11, PDCD5, PDE8A, PDLIM7, PDP1, PDS5B, PDXK, PEAK1,
PEDS1-UBE2V1, PEF1, PEG10, PELI1, PER1, PER2, PFDN6, PFKL, PGAM5, PGD, PGM1, PGM2, PGRMC2, PHETA1, PHF1, PHF19, PHF20, PHF6, PHF8, PHLDA1, PHLDA3, PHRF1, PI4KB, PIEZO1, PIGU,
PIM3, PIP4K2B, PIP5K1C, PISD, PKD1, PKM, PKN2, PKP2, PLAGL2, PLCB3, PLCG1, PLD2, PLEC, PLEKHA3, PLIN3, PLOD1, PLOD2, PLOD3, PLXNA1, PLXNB2, PNMA1, PNPO, POC1B-GALNT4, POFUT3, POLG,
POLR2A, POLR2J, POLR2J2, POLR2J3, POP1, PPARD, PPARGC1B, PPFIA1, PPID, PPIE, PPIG, PPIL3, PPM1G, PPP1R15B, PPP1R16A, PPP1R37, PPP1R9B, PPP2R2A, PPP2R5D, PPP4R1, PPP5C, PPP6R1, PPP6R2, PPP6R3, PPRC1,
PQBP1, PRAG1, PRC1, PRDM10, PRDX1, PRELID3B, PRICKLE2, PRKAR1A, PRKCA, PRKCSH, PRKCZ, PRKDC, PRMT5, PRPF19, PRPF4, PRPF8, PRR12, PRR19, PRRC2A, PRRC2B, PRRC2C, PSMB4, PSMB6, PSMC3, PSMC4,
PSMC5, PSMD11, PSMD2, PSMD5, PSMD6, PSMD7, PTGFRN, PTMS, PTPN14, PTPN21, PTPRF, PTPRK, PTPRS, PTPRU, PUM1, PXN, QPCTL, QSER1, RAB11A, RAB11B, RAB11FIP1, RAB11FIP3, RAB35, RAB3D, RACGAP1,
RAD21, RAI1, RALGAPA2, RALGDS, RAN, RANGAP1, RAP1GAP2, RAPGEF1, RAPH1, RARS2, RAVER1, RBBP8, RBFOX2, RBM10, RBM12B, RBM15, RBM22, RBM25, RBM26, RBM3, RBM33, RBM6, RC3H2, RCCD1, RCE1,
RCN1, RELA, REPIN1, REV3L, REXO1, RFFL, RFK, RFWD3, RGS3, RHBDD3, RHEB, RHOA, RHOC, RIOK1, RIPK1, RLF, RMND5A, RNF10, RNF11, RNF139, RNF167, RNF168, RNF229, RNF40, RNMT,
RPA1, RPAP1, RPL18, RPL24, RPL3, RPL38, RPL8, RPLP0, RPS15, RPS24, RPS6, RPUSD4, RREB1, RRM2, RSRC2, RTF2, RTL8A, RUFY2, RUNDC1, RUSC1, S100A10, S100A9, SACK1H, SACS, SAR1A,
SARS1, SART1, SAV1, SBF1, SBK1, SBNO2, SC5D, SCAF1, SCAP, SCO2, SCRIB, SCYL1, SDF4, SEC14L1, SEC23B, SEC24C, SEC24D, SELENOW, SEM1, SENP3, SEPTIN10, SEPTIN2, SERBP1, SERF2, SERINC1,
SERPINH1, SET, SETD1A, SETD1B, SETD5, SF1, SF3B1, SF3B3, SFN, SFPQ, SGCB, SGSH, SGSM2, SH2D3A, SH3GL1, SHC1, SHCBP1, SHMT2, SHPRH, SIK2, SIK3, SIN3B, SINHCAF, SIPA1L1, SIPA1L2,
SIRT1, SKI, SLC12A4, SLC12A7, SLC16A1, SLC1A5, SLC25A32, SLC25A6, SLC2A4RG, SLC35E4, SLC35H1, SLC37A3, SLC38A1, SLC38A2, SLC39A1, SLC5A6, SLC71A2, SLU7, SMAD3, SMAD4, SMAD5, SMARCA4, SMARCD1, SMC1A, SMC3,
SMCR8, SMG1, SMNDC1, SMPD4, SMS, SMU1, SMURF2, SNAI2, SNPH, SNRNP200, SNRPD1, SNRPD2, SNRPD3, SNX12, SNX3, SNX7, SOCS7, SOD1, SON, SORD, SP1, SP4, SPATA13, SPATA2, SPEN,
SPINDOC, SPRED1, SPTAN1, SPTBN1, SPTLC2, SQSTM1, SRCAP, SREBF1, SREBF2, SREK1, SRF, SRRM1, SRRM2, SRRT, SRSF7, SRSF8, SSBP3, SSR2, SSRP1, STC2, STIP1, STK24, STOML2, STRAP, STX12,
STX3, SUCLA2, SUGP1, SUMF2, SUPT5H, SUPT6H, SURF4, SYNE2, SYNGR1, SYT7, SZRD1, TACC1, TAF1, TAF15, TAF3, TANC2, TAOK2, TARS1, TAX1BP1, TBC1D13, TBC1D9B, TBCC, TBL3, TCF12, TCF19,
TCF20, TCF3, TCF7, TCF7L2, TCP1, TEAD2, TEAD3, TENT5A, TEPSIN, TERF2, TEX2, TFAP4, TFRC, TGIF1, TGM2, THBS1, THOC1, THRAP3, THRB, TIMM23, TINAGL1, TIPARP, TLE3, TLN1, TMED10,
TMEM127, TMEM184B, TMEM63B, TMPPE, TMSB10, TNFRSF12A, TNKS2, TNPO2, TNRC18, TNRC6A, TNRC6C, TNS3, TOM1L2, TOP1, TPI1, TPM4, TPR, TPRN, TPT1, TRAF4, TRAF7, TRAPPC10, TRIAP1, TRIB3, TRIM28,
TRIM33, TRMT5, TRRAP, TSC2, TSC22D2, TSPAN17, TTC17, TUBGCP4, TUT4, TWNK, TXNDC11, TXNDC16, TXNDC5, TXNL4A, TXNRD1, U2AF2, UBA1, UBAP2L, UBE2H, UBE2I, UBE2V2, UBE3A, UBFD1, UBR4, UBR5,
UBTF, UBXN6, UCKL1, UFC1, UGCG, UNC5B, UPF2, UQCRQ, URGCP, USF1, USO1, USP10, USP19, USP22, USP36, USP42, USP9X, UTP20, UXT, VARS1, VCAN, VCPIP1, VEZT, VGLL4, VKORC1L1,
VPS11, VPS28, VWA8, WAC, WAPL, WASF2, WBP11, WDR3, WDR33, WDR36, WDR6, WEE1, WFS1, XPO6, YAF2, YAP1, YARS2, YBX1, YTHDF2, YWHAB, YWHAE, YWHAG, ZBED6, ZBTB10, ZBTB34,
ZBTB7B, ZC3H13, ZC3H14, ZC3H4, ZC3H7B, ZCCHC14, ZFAND1, ZFAND5, ZFHX3, ZFP91, ZFX, ZFYVE26, ZKSCAN1, ZMYM2, ZNF121, ZNF148, ZNF207, ZNF224, ZNF263, ZNF274, ZNF281, ZNF3, ZNF335, ZNF367, ZNF384,
ZNF551, ZNF598, ZNF608, ZNF646, ZNF687, ZNF695, ZNF7, ZNF746, ZNF830, ZNFX1, ZPR1, ZRANB1, ZSCAN5A, ZSWIM6, ZYG11B
